Factor: ztf-16 (Zinc finger protein ztf-16)
Species: Caenorhabditis elegans
Database: GTRD 18.06
Method: at least one ChIP-seq meta-cluster of the factor in the promoter, -1000 to +100 bp from the transcription start site

Bound genes (57):
- C27H5.9 (ncRNA)
- twk-5 (Potassium channel domain-containing protein)
- ZK994.t2 (tRNA-Lys)
- T06C12.16 (ncRNA)
- nrde-2 (Nuclear exosome regulator NRDE2)
- prp-19 (Pre-mRNA-processing factor 19)
- F22F1.6 (ncRNA)
- cyc-2.1 (Cytochrome c 2.1)
- K12H4.5 (uncharacterized protein)
- cdc-48.1 (Transitional endoplasmic reticulum ATPase homolog 1)
- ears-2 (Nondiscriminating glutamyl-tRNA synthetase EARS2, mitochondrial)
- K10D2.5 (uncharacterized protein)
- rpl-18A (Large ribosomal subunit protein eL20)
- T03F7.8 (ncRNA)
- plrg-1 (Pleiotropic regulator 1)
- K01G5.10 (Haloacid dehalogenase-like hydrolase domain-containing protein 3)
- mlcd-1 (Malonyl-CoA decarboxylase, mitochondrial)
- atad-3 (ATPase family AAA domain-containing protein 3)
- H09I01.2 (ncRNA)
- F22F1.t6 (tRNA-Met)
- H09I01.4 (ncRNA)
- emb-1 (Anaphase-promoting complex subunit emb-1)
- C10C6.8 (ncRNA)
- T03F7.14 (ncRNA)
- C42D8.t1 (tRNA-Ile)
- Y43F8C.22 (ncRNA)
- sre-1 (Serpentine receptor class epsilon-1)
- B0334.12 (ncRNA)
- mir-51 (ncRNA)
- W03C9.9 (ncRNA)
- C51F7.3 (ncRNA)
- Y17G9B.5 (Evolutionarily conserved signaling intermediate in Toll pathway, mitochondrial)
- C51F7.4 (ncRNA)
- C42D8.14 (ncRNA)
- ZK994.7 (ncRNA)
- K11H12.12 (ncRNA)
- B0495.9 (uncharacterized protein)
- T19B4.9 (ncRNA)
- C04A11.t1 (tRNA-Leu)
- F36H1.17 (ncRNA)
- F22F1.9 (ncRNA)
- K11H12.13 (ncRNA)
- C30E1.9 (ncRNA)
- F30H5.4 (ncRNA)
- 21ur-13979 (ncRNA)
- Y39B6A.43 (DUF4124 domain-containing protein;Ricin B-type lectin domain-containing protein)
- rpl-15 (Large ribosomal subunit protein eL15)
- idhg-1 (Isocitrate dehydrogenase)
- uncp-18 (Syntaxin-binding protein 1)
- tasp-1 (TASPase homolog)
- C06A1.9 (ncRNA)
- C04G6.12 (ncRNA)
- mrps-28 (Mitochondrial Ribosomal Protein, Small)
- spcs-3 (Signal peptidase complex subunit 3)
- T19B4.8 (ncRNA)
- K05C4.2 (Protein jagunal homolog)
- K11H12.8 (Growth hormone-inducible transmembrane protein;Ilv operon leader peptide;uncharacterized protein)
